# negative regulation of neuronal action potential

Organism: Canis lupus familiaris
Source: Gene Ontology annotations
Aspect: biological process
Evidence codes: IEA electronic annotation

Any process that stops, prevents or reduces the frequency, rate or extent of neuronal action potential.

Genes annotated directly (1):
- NPY2R (neuropeptide Y receptor Y2): involved in, IEA

Identifier: GO:1904456
Synonyms: down regulation of neuronal action potential; down-regulation of neuronal action potential; downregulation of neuronal action potential
Parent terms: is a negative regulation of action potential; is a negative regulation of transmission of nerve impulse; is a regulation of neuronal action potential
Regulates: negatively regulates neuronal action potential
